Compound: ICX5600079
Species: Homo sapiens
Database: Probes & Drugs

Targets (4):
- ABL1 (ABL proto-oncogene 1, non-receptor tyrosine kinase): biochemical pActivity 5.18
- PRKCA (protein kinase C alpha): biochemical pActivity 5.0
- CDK1 (cyclin dependent kinase 1): biochemical pActivity 5.13
- EGFR (epidermal growth factor receptor): biochemical pActivity 8.15; cellular pActivity 8.52
